Organism: Caenorhabditis elegans
Source: WormBase phenotype annotations

Genes whose perturbation gives this phenotype (79):
- del-4 (Amiloride-sensitive sodium channel): (allele) WBPaper00043908
- flp-10 (FMRF-Like Peptide): (allele) WBPaper00043908
- egl-1 (Programmed cell death activator egl-1): (allele) WBPaper00043908
- T14B1.1 (DUF4116 domain-containing protein): (allele) WBPaper00043908
- daf-5 (Ski protein homolog): (allele) WBPaper00043908
- snf-2 (Transporter): (allele) WBPaper00043908
- unc-108 (Ras-related protein Rab-2): (allele) WBPaper00043908
- npr-13 (G-protein coupled receptors family 1 profile domain-containing protein;G_PROTEIN_RECEP_F1_2 domain-containing protein): (allele) WBPaper00043908
- pdl-1 (Phosphodiesterase delta-like protein): (allele) WBPaper00043908
- gpa-16 (Guanine nucleotide-binding protein alpha-16 subunit): (allele) WBPaper00043908
- ins-22 (putative insulin-like peptide alpha-type 2): (allele) WBPaper00043908
- nlp-3 (Neuropeptide-Like Protein): (allele) WBPaper00043908
- egl-24: (allele) WBPaper00043908
- egl-14: (allele) WBPaper00043908
- unc-77 (Sodium leak channel NALCN): (allele) WBPaper00043908
- npr-9 (Galanin-like G-protein coupled receptor npr-9): (allele) WBPaper00043908
- snf-8 (pseudo): (allele) WBPaper00043908
- acr-18 (AcetylCholine Receptor): (allele) WBPaper00043908
- del-7 (Acid-sensing ion channel 1-like): (allele) WBPaper00043908
- F55A8.7: (allele) WBPaper00043908
- acr-19 (AcetylCholine Receptor): (allele) WBPaper00043908
- unc-16 (JNK-interacting protein): (allele) WBPaper00043908
- nca-2 (Ion transport domain-containing protein): (allele) WBPaper00043908
- snf-10 (Transporter): (allele) WBPaper00043908
- snf-7 (Transporter): (allele) WBPaper00043908
- 21ur-14100 (ncRNA): (allele) WBPaper00043908
- 21ur-4260 (ncRNA): (allele) WBPaper00043908
- C27H5.9 (ncRNA): (allele) WBPaper00043908
- nlp-20 (Neuropeptide-Like Protein): (allele) WBPaper00043908
- gar-2 (G-protein coupled receptors family 1 profile domain-containing protein;Muscarinic acetylcholine receptor gar-2): (allele) WBPaper00043908
- 21ur-5158 (ncRNA): (allele) WBPaper00043908
- 21ur-8078 (ncRNA): (allele) WBPaper00043908
- ser-4 (G-protein coupled receptors family 1 profile domain-containing protein): (allele) WBPaper00043908
- snf-6 (Sodium-dependent acetylcholine transporter): (allele) WBPaper00043908
- 21ur-2262 (ncRNA): (allele) WBPaper00043908
- daf-7 (Dauer larva development regulatory growth factor daf-7): (allele) WBPaper00043908
- daf-3 (Smad protein daf-3): (allele) WBPaper00043908
- acc-4 (Acetylcholine-gated ion channel acc-4;Ligand-Gated ion Channel): (allele) WBPaper00043908
- delm-1 (DEgenerin Linked to Mechanosensation): (allele) WBPaper00043908
- acr-21 (AcetylCholine Receptor): (allele) WBPaper00043908
- lev-8 (AcetylCholine Receptor): (allele) WBPaper00043908
- snf-5 (Sodium-dependent transporter snf-5): (allele) WBPaper00043908
- goa-1 (Guanine nucleotide-binding protein G(o) subunit alpha): (allele) WBPaper00043908
- npr-10 (G-protein coupled receptors family 1 profile domain-containing protein): (allele) WBPaper00043908
- npr-20 (Thyrotropin-releasing hormone receptor): (allele) WBPaper00043908
- dpy-20 (Protein dumpy-20): (allele) WBPaper00043908
- mec-10 (Degenerin mec-10): (allele) WBPaper00043908
- unc-103 (Cyclic nucleotide-binding domain-containing protein;Potassium voltage-gated channel unc-103): (allele) WBPaper00043908
- egl-44 (TEA domain-containing protein;Transcription enhancer factor-like protein egl-44): (allele) WBPaper00043908
- dat-1 (Sodium-dependent dopamine transporter): (allele) WBPaper00043908
- 21ur-7268 (ncRNA): (allele) WBPaper00043908
- egl-4 (cGMP-dependent protein kinase;cGMP-dependent protein kinase egl-4): (allele) WBPaper00043908
- unc-80 (Protein unc-80): (allele) WBPaper00043908
- egl-18 (Putative transcription factor egl-18): (allele) WBPaper00043908
- sup-9 (Two pore potassium channel protein sup-9): (allele) WBPaper00043908
- del-9 (DEgenerin Like): (allele) WBPaper00043908
- flp-1 (SQPNFLRF-amide): (allele) WBPaper00043908
- unc-89 (Muscle M-line assembly protein unc-89): (allele) WBPaper00043908
- egl-40: (allele) WBPaper00043908
- egl-17 (uncharacterized protein): (allele) WBPaper00043908
- egl-37: (allele) WBPaper00043908
- egl-50: (allele) WBPaper00043908
- lin-39 (Homeobox protein lin-39): (allele) WBPaper00043908
- 21ur-4646 (ncRNA): (allele) WBPaper00043908
- unc-60 (Actin-depolymerizing factor 2): (allele) WBPaper00043908
- mod-5 (Transporter): (allele) WBPaper00043908
- unc-31 (Calcium-dependent secretion activator): (allele) WBPaper00043908
- flp-18 (SVPGVLRF-amide 3): (allele) WBPaper00043908
- nlp-18 (Neuropeptide-Like Protein): (allele) WBPaper00043908
- snf-1 (Sodium: Neurotransmitter symporter Family): (allele) WBPaper00043908
- ZK1010.t1 (tRNA-Ser): (allele) WBPaper00043908
- egl-6 (G-protein coupled receptors family 1 profile domain-containing protein): (allele) WBPaper00043908
- unc-98 (Zinc finger protein unc-98): (allele) WBPaper00043908
- egl-8 (1-phosphatidylinositol 4,5-bisphosphate phosphodiesterase;1-phosphatidylinositol 4,5-bisphosphate phosphodiesterase beta egl-8;Phosphoinositide phospholipase C): (allele) WBPaper00043908
- C27H5.10 (ncRNA): (allele) WBPaper00043908
- egl-36 (Potassium voltage-gated channel protein egl-36): (allele) WBPaper00043908
- snf-4 (pseudo): (allele) WBPaper00043908
- egl-15 (Myoblast growth factor receptor egl-15;receptor protein-tyrosine kinase): (allele) WBPaper00043908
- ins-4 (putative insulin-like peptide beta-type 1): (allele) WBPaper00043908

Phenotype: coiling frequency decreased
Animals spend less time with their body posture in a coil or they decrease the frequency with which they form coils compared to control animals.
Identifier: WBPhenotype:0002299
Parent terms: is a coiling frequency variant
